# phosphoglycerate mutase activity

Organism: Homo sapiens
Source: Gene Ontology annotations
Aspect: molecular function
Evidence codes: EXP inferred from experiment; IBA biological aspect of ancestor; IDA direct assay; IEA electronic annotation; IMP mutant phenotype; ISS sequence or structural similarity; NAS non-traceable author statement

Catalysis of the reaction: (2R)-2-phosphoglycerate = (2R)-3-phosphoglycerate.

Genes annotated directly (4):
- BPGM (bisphosphoglycerate mutase): enables, IEA
- PGAM1 (phosphoglycerate mutase 1): enables, IMP PMID:12189148; IDA PMID:22590500; IDA PMID:23653202; NAS PMID:2846554; 3 more
- PGAM2 (phosphoglycerate mutase 2): enables, EXP PMID:4827367; IMP PMID:6262916; IEA; ISS; 1 more
- PGAM4 (phosphoglycerate mutase family member 4): enables, NAS PMID:11961099; IMP PMID:22590500; IEA; ISS; 1 more

Identifier: GO:0004619
Synonyms: PGM
Parent terms: is a intramolecular phosphotransferase activity
